Organism: Canis lupus familiaris
Source: Gene Ontology annotations
Aspect: biological process
Evidence codes: IBA biological aspect of ancestor; IEA electronic annotation

Genes annotated directly (1):
- MAP3K13 (mitogen-activated protein kinase kinase kinase 13): involved in, IEA; IBA

Genes annotated directly: involved in, IEA (9):
ATF2, DAXX, LRRK2, MAP2K4, MAP2K7, MAP3K12, MAP3K20, MAP3K7, TLR3

Genes annotated directly: involved in, IBA (4):
MAP3K15, MAPK9, MAPK10, MAP3K6

Genes annotated directly: involved in, IBA; IEA (4):
MAP3K11, MAP3K5, MAPK8IP1, MAPK8IP2

GO term: JNK cascade
A MAPK cascade containing at least the JNK (MAPK8) MAP kinase. It starts with the activation of JUN3K (a MAPK3K), which activates JNKK a MAP2K), which in turn activates JNK. The cascade can also contain an additional tier: the upstream MAP4K. The kinases in each tier phosphorylate and activate the kinases in the downstream tier. The JNK cascade is activated by stress signals, as well as by G protein-coupled receptors, growth factors, and cytokines, and results in cellular responses such as cell proliferation, cell differentiation, apoptosis and inflammation.
Identifier: GO:0007254
Synonyms: c-Jun N-terminal kinase cascade; MAPK8 cascade
Parent terms: is a MAPK cascade
